impact
Homo sapiens, Harmonizome dataset GeneRIF Biological Term Annotations

impact RWD domain protein.  (NCBI Entrez Gene Database, 55364)

Set type: biological term
Association: gene-biological term associations from literature-supported statements describing functions of genes
Measurement: association by literature curation

Genes (978):
POU2F1, ALCAM, HDAC1, OLR1, CYP1A2, PRKG1, CRY1, HFE, WT1, CCL2, SLC15A1, CYP1A1, MAP3K14, HAMP, OPRM1, LCT, AMY1A, NGB, MIR20A, GCG, CAPN10, BCAR1, CYP4F2, FGF2, UCN2,
SELP, HMOX1, ELF1, MIR196A1, SORL1, CCR7, LUM, GSTA1, HPRT1, RORC, CEACAM5, APOM, TP53, TTN, EIF2B5, DDIT3, CD99, SREBF2, POU5F1, KLF4, HLA-DMA, CYP3A5, MIR195, DRD2, FOXP1,
AGTR1, ACP7, MMP1, BNIP3, OXTR, KCNA4, ADIPOQ, IL27, FKBP5, IL7R, CD44, SIRT1, CHEK2, HLA-B, ANXA7, TNFRSF13B, AR, TLR7, IKBKB, RET, LIMS1, EMD, ALOX15B, SLC23A1, FLI1,
IL7, AMH, HTT, CYB5R3, CLCN2, MBL2, NPY, LRRK2, IRS1, CX3CR1, ABCA1, FADS2, PCSK9, SNAI2, SHC1, SELPLG, INPPL1, IL23R, HDAC5, CEBPA, TNFRSF8, KCNQ1, CCL4L2, FPR2, NSD2,
MST1R, AKT2, SERPINA1, TNFRSF1A, PCLO, INS, CXADR, NRG1, HEY1, FGFR3, RHOA, NCAM1, PDCD4, TERT, TOMM40, ERBB4, IL1B, IRF1, PRKCB, TGM2, ADAR, FKBP8, MTRR, EIF2B2, DRD3,
PDHA1, DEPDC5, CDH1, TRPC6, FGFR4, TRMT10A, VDR, CFLAR, BST2, TLR4, MUC5B, ACE, GM2A, GHRL, CYCS, PTGS1, KIT, POLG, GRK4, LEPR, PROC, ADRA2A, HLA-C, CYP2D6, MAML1,
MYBPC3, IGF1R, GSK3B, SLC6A8, ERG, BDNF, APOBEC3G, SLC2A9, CYP3A4, CSNK2A1, ARSB, KISS1R, NANOG, OGG1, DPYD, ANGPT2, KRT16, MLH1, MYO1C, IGF1, EIF2B4, LMAN1, GFPT1, IGH, RFC1,
CD200, TNFRSF10D, GOT1, CNR1, CDKN2B-AS1, ITK, PTEN, XIAP, ROCK1, DSG1, XRCC5, CR2, WWC1, SCN5A, IDE, MMP2, TLR3, CNNM2, NR0B2, AKR1C4, GHSR, FGF23, HBE1, SETDB1, MAD2L1BP,
CYP2C19, MMP12, F2, MIR106B, MECP2, MIR210, CD33, CENPH, CACNA1C, FAS, MIR155, BRINP1, PTGES, LIG4, EPB41, BMP7, FUT1, DNM2, CHUK, PIK3CA, ALAD, ARHGEF7, KLRK1, EIF2B1, CCL11,
IMPACT, AKR1C1, DISP3, GATA1, HLA-DQB1, ACVR1, KIR2DS1, RBM3, APOA5, MIR29A, SOD2, RPS19BP1, ATP1A2, MIR375, SNAI1, TYMS, UNC93B1, GDNF, TMC8, TTR, HBB, HSD11B1, PRM2, HGF, BRAF,
LTF, ARL15, TGFB1, STAT3, RXFP1, GEM, NPM1, TMC6, TBK1, SFRP5, DUX4L1, EIF4EBP1, MIR335, LRP6, LRP5, ANG, ATP1B1, AVP, RIGI, EGF, FTO, EGFL7, NUCLEOLIN, MIR150, CHRNB3,
PRKCD, MLF1, IL23A, PER3, PINK1, PLTP, B2M, WRN, MSR1, BCL11B, F5, RORA, TIE1, VHL, EIF2B3, SP1, FCGRT, COMP, IFNGR1, S100B, CGAS, CCND1, MIR124-1, CFH, NOD2,
SLC23A2, ERRFI1, UBE3B, NME1, PDCD1, SCGB2A1, WNT3A, SFTPD, ADM, MIR519C, POR, CCR2, KLRD1, XBP1, TPMT, YBX1, CIITA, KCNQ3, HSPA4, ID4, ZBTB7A, FBLN5, U2AF1, WNT9A, ABCC11,
CAT, CCNT1, KLK3, UBE3A, IFN1@, MIR21, SLC46A1, ITGB2, KCNA5, CHRNB2, G6PD, LGR5, TIMELESS, FUS, IDO1, CD55, GNAS, TIMP2, TERF1, LPA, PON1, SFRP2, SLC7A11, NOS3, IFNG,
ANKRD1, SMAD2, MPO, PSD3, SNX20, RPS6KA1, WBP1L, MUTYH, NOS1, PEBP1, GHR, CITED2, SMG1, PAPPA, NTRK2, RYR1, MMP3, DTNBP1, CTAG1B, GABBR1, HRH4, EPCAM, PTK2, PGK1, IL1RN,
CD46, AGT, FCGR2A, ENPP1, TGFBR1, TARBP2, CXCR4, MIRLET7A3, PIK3CG, BHLHE41, DNM1L, NRXN1, NR1I3, XRCC1, FGFR1, GAS7, COL1A2, NDUFS4, TIMP1, WNT16, INSR, APP, LGALS3, DZIP1, SHANK2,
ZEB2, BAG1, BAALC, MIR148A, MYD88, SLC6A2, CD163, ALPL, CTNNA1, SLC5A5, C5AR1, AMPD1, MIR502, TNP1, FOXO1, TNFSF13, SCARB1, MIR451A, CHI3L1, LILRB2, GSTM1, CRACR2A, HLA-G, SCRIB, CASR,
PNPLA2, SPR, CCL3L1, AS3MT, IL12RB1, ANGPT4, STAT1, ADRB2, PNPLA3, ADAMTS13, VASP, PER2, SOX9, HTR1A, PLAUR, TNFSF10, PECAM1, CHRNA6, MT3, TPH2, IL17A, IL13RA1, EFEMP1, TLK1, PARK7,
GGT1, CD14, CYP2C9, SFN, GRP, GLCCI1, PDPK1, MDM2, EHMT2, HYAL1, RAD51, IL13RA2, TAFAZZIN, SUN1, ALDH1A1, CST3, FKBPL, IFNAR1, NAMPT, IDH1, PRKACA, MIR17, TAS2R38, CYB5A, KRAS,
KAT2B, NAA10, RHAG, FOLH1, MFN1, KCNE4, CCR5, CDKN2B, IL6, USP9Y, CDH13, PGR, ICAM2, PRDM2, NPSR1, TRPV2, GSTT1, RUNX1, ATG16L1, TRPC3, SREBF1, DDX25, ITGB5, PMP22, PDGFRB,
RASSF1, AURKB, SLC26A4, LIF, KCNJ10, MIR142, TGM4, CD40LG, CDK5R1, LEAP2, CTNNB1, IPMK, MIR126, ZFHX3, FAAH, CD28, CDKN1A, PRKCZ, ISCU, ASXL1, ERBB3, BCL6, CD244, SRD5A2, PPARA,
TLR2, ANXA5, POLL, HNRNPK, RELN, IL13, PRODH, TLR9, LEPQTL1, CRP, BMPR2, CALCA, MTHFR, IL4R, ATM, LEP, PROM1, LIPC, EPHX1, SLCO1B3, ICAM1, BSG, FLT3, TARDBP, MCFD2,
FGB, IFI27, SORT1, GAD1, DISC1, NPPB, SLC9A3, CTSL, AHR, IL1R1, DNMT3A, SV2C, FBXO4, AKT3, MMP9, EFNB1, PAX4, PSMC4, EP300, NRAS, ESR2, BDKRB2, CLOCK, ADRB1, FOXP2,
NTRK1, CDK9, TREM2, MLANA, KIR3DL1, CXCL12, SSTR1, GNB3, PNP, GH1, GRK2, CA9, SF3B1, MAOA, FSCN1, TGM5, FASLG, MGMT, GLS, TNFRSF10C, EFNB2, MCL1, TNFSF11, P2RX7, NFIX,
NR1H4, OR7D4, LNPEP, EGFR, KLRC1, ELN, ABI1, UGT1A9, SLC22A2, RTN4R, ASF1B, STMN1, ACTN3, IL12B, ABCG2, TNF, LMNB1, NAT2, MSH2, HLA-DQA1, CDK1, FLCN, APOC3, SPRY2, CYP1B1,
RUNX2, TSLP, ADAM2, P2RY11, E2F1, NOTCH1, GPX1, TRAF3IP2, ANXA2, IFNA2, ITGA2B, FLT1, LAMA3, CTTN, SOCS7, BMI1, NR5A2, EWSR1, SMARCB1, NUP62, WNT1, SYNE2, ALDH4A1, RELA, TRAP1,
CYP2A6, CACNA2D2, CCNL1, KMT2A, IDH2, SRSF2, EGR1, GCLM, HIF1A, TSG101, PSEN1, SPAST, TK2, PTH, PDE5A, ITGB3, HMMR, P2RY1, PRDX3, GJB1, HDAC2, PIK3CB, IL10RB, BRCA1, GSTP1,
NFKB1, GPT, SIRT3, HSPB1, INHBC, CRH, CAV1, TFAM, LMNA, FXN, MC3R, CYP21A2, BAX, FOXP3, CHRNB4, SRSF1, ARNT, ITGA1, ALDH2, ELAVL1, GATA4, COL6A5, H6PD, GCNT1, KCNA3,
GBA1, LCAT, UPF1, TUSC3, PHF11, HBEGF, EPO, GDF15, CDH2, BCLAF1, IGFBP1, KL, LDLR, FUT7, ITGAM, TNNI3, HJV, APBA1, CCL5, EDNRA, FBXO25, PAH, SCN9A, EZH2, APOBEC3F,
DDX17, PPARG, VDAC2, CRHR1, TWNK, HSPA1A, CASP3, LPCAT1, CYBB, PTPN22, HNRNPA2B1, AIF1, HLA-DRB1, MYC, CD34, APEX1, GAMT, TEK, PGRMC1, WNK1, F8, TPH1, CHRNA3, HTRA1, GATA2,
PEX1, SNCA, NAT1, DRD4, PTPN13, JUN, SERPINE1, CBX8, APOE, CD36, ZRSR2, ERBB2, KIR2DL2, CEBPB, TYMP, APOA1, DBH, ASF1A, PARP1, CTLA4, CALR, DAO, SLX4, MTOR, DAOA,
AQP7, ABL1, ANXA1, GCKR, PHKA2, PRNP, IAPP, FAM3B, PROCR, NOS2, STAT5B, ANGPT1, NACC1, BIRC5, SOX2, ACADSB, CBY1, ACTN1, HSPA9, ZEB1, MIR200C, CD4, FSHR, PCNA, PLA2G4A,
ASIC1, MC4R, NR1I2, PLAU, IGF2, HTR1B, TF, ALAS2, PRKN, MC1R, KCNJ11, GFER, SMAD4, NES, THBD, MS4A1, ESR1, IL4, IGKC, PTPN11, MYH7, CDKN2A, PPM1A, XPC, TCF7L2,
AKAP11, CYP2B6, PRM1, SLC6A4, CBX4, MET, CASP8, CD40, CDK5, MTTP, SLC6A3, CYP2C8, FGF21, HLA-A, SOD1, FOSB, F7, TAC1, AGO3, CNTF, FCGR3A, GJB2, KCNE1, PRKCG, NOG,
IRGM, DRD1, GNRHR, BCL2, GALNS, PHOX2B, IFNL4, EIF4G1, ADH1B, FMR1, PPARGC1A, DNAH1, FURIN, PTGS2, SQSTM1, AKT1, KIR2DL5B, MIR328, VEGFA, MX1, RGS1, GCK, NR3C1, HNRNPD, ADRB3,
FOXL2, IRX4, HES1, MKNK1, STING1, SLC19A1, CD47, COMT, SPP1, RETN, KIR2DL5A, IL10, CANX, FANCA, SLC16A4, CYP7B1, PRC1, PODXL, MAPK8, F2RL3, COL7A1, HMGCR, ITGAV, IFNL3, MICB,
TMPO, CFTR, JAK2, VCAM1, PRLR, MAPT, POMC, COP1, STAT4, TOP2A, ANK3, EIF4E, PLCB1, ACTA2, MFN2, PTP4A3, AIRE, SLC26A3, FLG, SOCS3, HDAC3, COIL, SOD3, FBXW7, MYG1,
SRSF7, KDR, CHIT1, GLO1, MTNR1B, APOB, CPE, BCR, VWF, IFNA1, STX11, PPP2R5A, IL1A, ALX4, DIO2, CSF3R, EPM2A, DBNL, LPL, TFAP2A, FADS1, PLP1, KIF6, ITGA2, ACKR1,
ENO2, NOTCH3, ABCB1, BCHE, XYLT1, CD8A, HSF1, IGFBP3, GAA, NR1H3, PDPN, KDM1A, HTR2A, UCP2, ITGB1, APOH, MKI67, GP1BA, SLC2A1, SPINK1, PTCH1, VKORC1, ITGB3BP, CYP11B2, CHRNA7,
IREB2, TET2, IL24
